Organism: Candidozyma auris
Source: Gene Ontology annotations
Aspect: biological process
Evidence codes: IMP mutant phenotype

Genes annotated directly (1):
- HSP90 (Hsp90 family chaperone HSP82): acts upstream of or within, IMP PMID:30696744

Further genes annotated to more specific terms (1):
ELM1

GO term: negative regulation of filamentous growth
Any process that decreases the frequency, rate or extent of the process in which a multicellular organism or a group of unicellular organisms grow in a threadlike, filamentous shape.
Identifier: GO:0060258
Parent terms: is a regulation of filamentous growth; is a negative regulation of growth
Regulates: negatively regulates filamentous growth
Child terms with annotated genes: negative regulation of filamentous growth of a population of unicellular organisms (1)
